GO term: positive regulation of type II interferon-mediated signaling pathway
Species: Gallus gallus
Database: Gene Ontology annotations
Description: Any process that increases the rate, frequency or extent of an interferon-gamma-mediated signaling pathway.
Identifier: GO:0060335
Synonyms: positive regulation of immune interferon-mediated signaling pathway; positive regulation of interferon-gamma-mediated signalling pathway
Parent terms: is a positive regulation of cytokine-mediated signaling pathway; is a positive regulation of response to type II interferon; is a regulation of type II interferon-mediated signaling pathway
Regulates: positively regulates type II interferon-mediated signaling pathway
Aspect: biological process
Evidence codes: IBA biological aspect of ancestor; IEA electronic annotation

Genes annotated directly (3):
- PARP9 (poly(ADP-ribose) polymerase family member 9): involved in, IBA; IEA
- NLRC5 (NLR family CARD domain containing 5): involved in, IBA; IEA
- TXK (TXK tyrosine kinase): involved in, IEA
